Relations of Homo sapiens MMP14 in curated interaction databases, through Pathway Commons

MMP14 interacts with ACAN (HPRD) [PMID 11854269]; ACE2 (BioGRID) [PMID 36564389]; ACTB (IntAct) [PMID 18164686]; ADAM10 (IntAct) [PMID 26686862]; ADI1 (IntAct/HPRD) [PMID 14718544]; AQP6 (IntAct/BioGRID) [PMID 32296183]; ATF2 (BIND) [PMID 15546613]; BCAR1 (IntAct/BioGRID/HPRD) [PMID 18164686]; C1QBP (IntAct/BioGRID/HPRD) [PMID 12220632]; C8A (BioGRID) [PMID 33961781]; CA9 (BioGRID) [PMID 28692057]; CAV1 (BioGRID/HPRD) [PMID 15466865]; CCL7 (HPRD) [PMID 12149192]; CD9 (IntAct) [PMID 26686862]; CLDN1 (HPRD) [PMID 11382769]; CLDND1 (BioGRID) [PMID 33961781]; CORO1C (BioGRID) [PMID 31677819]; DKKL1 (BioGRID) [PMID 33961781]; E2F1 (BIND) [PMID 11799067, 15706352, 15731768]; E2F2 (BIND) [PMID 15706352]; E2F3 (BIND) [PMID 15706352]; E2F4 (BIND) [PMID 11799067, 15525513, 15706352, 15782160]; EBP (IntAct/BioGRID) [PMID 32296183]; EGFR (IntAct) [PMID 24189400]; ELK4 (BIND) [PMID 9130707].
MMP14 interacts with ELOVL4 (IntAct/BioGRID) [PMID 32296183]; ENG (IntAct) [PMID 22296769]; F11R (IntAct/BioGRID) [PMID 32296183]; F12 (HPRD) [PMID 10930399]; FBXO6 (BioGRID) [PMID 32409323]; FGFR2 (IntAct/DIP) [PMID 20798051]; FGFR4 (IntAct/DIP) [PMID 20798051]; FHL3 (IntAct/BioGRID) [PMID 32296183]; FURIN (IntAct/BioGRID) [PMID 8804434, 20608975, 21152186]; GALNT1 (BioGRID) [PMID 33961781]; GOLGB1 (IntAct) [PMID 20608975]; GORASP2 (IntAct) [PMID 20608975]; GPR45 (BioGRID) [PMID 33961781]; GSTCD (BioGRID) [PMID 33961781]; HSD17B13 (IntAct/BioGRID) [PMID 32296183]; ITGAV (HPRD) [PMID 11741954, 11970960]; ITGB8 (HPRD) [PMID 11970960]; JUN (BIND) [PMID 15546613]; KASH5 (IntAct/BioGRID) [PMID 25416956]; KISS1 (HPRD) [PMID 12879005]; LIMK1 (IntAct) [PMID 21219645]; LRP1 (BioGRID/HPRD) [PMID 14645246]; LRRC15 (BioGRID) [PMID 33961781]; LRRN4CL (BioGRID) [PMID 33961781]; LUM (IntAct/BioGRID/HPRD) [PMID 15466200, 25304424].
MMP14 interacts with MMP13 (HPRD) [PMID 8663255]; MMP2 (HPRD) [PMID 8663332, 11382769]; MMP3 (BioGRID) [PMID 8804434]; MSMO1 (IntAct/BioGRID) [PMID 32296183]; MYC (BioGRID) [PMID 29467282]; PLLP (IntAct/BioGRID) [PMID 21988832]; POF1B (BioGRID) [PMID 33961781]; PTPRH (BioGRID) [PMID 28675297]; PTPRO (BioGRID) [PMID 28675297]; RBL2 (BIND) [PMID 15525513]; RRAD (IntAct/BioGRID) [PMID 21988832]; RYBP (IntAct) [PMID 34316702]; SDC1 (HPRD) [PMID 12464176]; SDC3 (BioGRID) [PMID 28675297]; SERPINB5 (BioGRID) [PMID 33961781]; SLC15A4 (IntAct) [PMID 32433612]; SMYD3 (BIND) [PMID 15235609]; SPOCK1 (HPRD) [PMID 12810672]; SPOCK3 (BioGRID/HPRD) [PMID 11751414]; SRF (BIND) [PMID 15610731]; STOM (IntAct/BioGRID) [PMID 32296183]; TGFB1 (HPRD) [PMID 11970960]; TGM2 (BioGRID) [PMID 11278623]; TGOLN2 (IntAct) [PMID 20608975]; TIMP1 (IntAct/BioGRID) [PMID 8804434, 26264872, 32814053].
MMP14 interacts with TIMP2 (BIND/IntAct/BioGRID/HPRD) [PMID 8804434, 9422789, 9724659, 24112707, 33961781]; TIMP3 (BioGRID/HPRD) [PMID 8663332, 33961781]; TIMP4 (BioGRID/HPRD) [PMID 11178970, 31677819]; TMEM120B (BioGRID) [PMID 33961781]; TMEM31 (BioGRID) [PMID 32296183]; TMX1 (BioGRID) [PMID 33961781]; TOP3B (BioGRID) [PMID 35748872]; TRIM67 (BioGRID) [PMID 36215168]; TSPAN12 (IntAct) [PMID 19587294]; USP12 (BioGRID) [PMID 36454975]; VPS35 (BioGRID) [PMID 29891722]; ZUP1 (IntAct/BioGRID) [PMID 32296183].
MMP14 is in a complex with ADAM12 (CORUM) [PMID 24006261]; BCAR1 (CORUM) [PMID 22291036]; CLDN1 (CORUM) [PMID 11382769]; ITGAV (CORUM) [PMID 11970960, 24006261]; ITGB3 (CORUM) [PMID 24006261]; ITGB8 (CORUM) [PMID 11970960]; PTK2 (CORUM) [PMID 22291036]; TGFB1 (CORUM) [PMID 11970960].